TG(22:0/20:3n6/22:6(4Z,7Z,10Z,13Z,16Z,19Z))
Homo sapiens, Harmonizome dataset HMDB Metabolites of Enzymes

Link: http://www.hmdb.ca/metabolites/HMDB46729
Set type: metabolite
Association: protein-metabolite associations by manual literature curation
Measurement: association by literature curation

Genes (34):
- PNLIPRP1 (pancreatic lipase related protein 1)
- DGAT1 (diacylglycerol O-acyltransferase 1)
- LPL (lipoprotein lipase)
- PNPLA3 (patatin like domain 3, 1-acylglycerol-3-phosphate O-acyltransferase)
- LIPA (lipase A, lysosomal acid type)
- APOC3 (apolipoprotein C3)
- LIPE (lipase E, hormone sensitive type)
- MOGAT2 (monoacylglycerol O-acyltransferase 2)
- LIPF (lipase F, gastric type)
- DGAT2 (diacylglycerol O-acyltransferase 2)
- PNLIP (pancreatic lipase)
- PLB1 (phospholipase B1)
- CES1 (carboxylesterase 1)
- CPT2 (carnitine palmitoyltransferase 2)
- CD36 (CD36 molecule (CD36 blood group))
- MOGAT1 (monoacylglycerol O-acyltransferase 1)
- APOB (apolipoprotein B)
- PNPLA4 (patatin like domain 4, phospholipase and triacylglycerol lipase)
- SLC27A1 (solute carrier family 27 member 1)
- APOA5 (apolipoprotein A5)
- CPT1A (carnitine palmitoyltransferase 1A)
- MOGAT3 (monoacylglycerol O-acyltransferase 3)
- CETP (cholesteryl ester transfer protein)
- APOA1 (apolipoprotein A1)
- P4HB (prolyl 4-hydroxylase subunit beta)
- MGLL (monoglyceride lipase)
- MTTP (microsomal triglyceride transfer protein)
- LIPG (lipase G, endothelial type)
- CEL (carboxyl ester lipase)
- APOE (apolipoprotein E)
- PNLIPRP2 (pancreatic lipase related protein 2 (gene/pseudogene))
- CPT1B (carnitine palmitoyltransferase 1B)
- APOA4 (apolipoprotein A4)
- LIPC (lipase C, hepatic type)
